Organism: Mus musculus
Source: miEAA, NPInter precursor

microRNAs (1):
mmu-mir-150

microRNA set: NONMMUG008370
